Estrogens/ESR1 non-Genomic Signaling
Homo sapiens, Enrichr library Elsevier Pathway Collection

Set type: genes taking part in a curated pathway
Resource: http://www.transgene.ru/disease-pathways/

Genes (32):
- AKT1 (AKT serine/threonine kinase 1)
- BCL2 (BCL2 apoptosis regulator)
- CREB1 (cAMP responsive element binding protein 1)
- EGF (epidermal growth factor)
- EGFR (epidermal growth factor receptor)
- ESR1 (estrogen receptor 1)
- FOS (Fos proto-oncogene, AP-1 transcription factor subunit)
- GNAS (GNAS complex locus)
- GPER1 (G protein-coupled estrogen receptor 1)
- GRB2 (growth factor receptor bound protein 2)
- IGF1 (insulin like growth factor 1)
- IGF1R (insulin like growth factor 1 receptor)
- INS (insulin)
- IRS1 (insulin receptor substrate 1)
- ITPR1 (inositol 1,4,5-trisphosphate receptor type 1)
- JUN (Jun proto-oncogene, AP-1 transcription factor subunit)
- KRAS (KRas proto-oncogene, GTPase)
- LDLR (low density lipoprotein receptor)
- MAP2K1 (mitogen-activated protein kinase kinase 1)
- MAP2K2 (mitogen-activated protein kinase kinase 2)
- MAPK1 (mitogen-activated protein kinase 1)
- MAPK3 (mitogen-activated protein kinase 3)
- NOS3 (nitric oxide synthase 3)
- PDPK1 (3-phosphoinositide dependent protein kinase 1)
- PELP1 (proline, glutamate and leucine rich protein 1)
- PTK2B (protein tyrosine kinase 2 beta)
- RAF1 (Raf-1 proto-oncogene, serine/threonine kinase)
- SHC1 (SHC adaptor protein 1)
- SOS1 (SOS Ras/Rac guanine nucleotide exchange factor 1)
- SRC (SRC proto-oncogene, non-receptor tyrosine kinase)
- STAT3 (signal transducer and activator of transcription 3)
- STAT5A (signal transducer and activator of transcription 5A)
